Compound: WAY-340884
Species: Homo sapiens
Database: Probes & Drugs

Targets (5):
- GAA (alpha glucosidase): biochemical pActivity 5.2
- KMT2A (lysine methyltransferase 2A): biochemical pActivity 4.6
- LMNA (lamin A/C): biochemical pActivity 4.45
- MAPT (microtubule associated protein tau): biochemical pActivity 4.85
- MEN1 (menin 1): biochemical pActivity 4.6
